Disease: spinal cord involvement
Species: Homo sapiens
Database: DisGeNET, all sources
UMLS: C0748903
Class: Disease or Syndrome

Score 0.1 to 0.3 (1):
DARS2

Score below 0.1, mostly text-mined (8):
CALB1 COL4A1 DARS1 HLA-DRB1 NDUFA1 RARS1 SNCA SCO2
